Phenotype: abnormal basilar artery morphology
Species: Mus musculus
Database: Mouse Genome Informatics, Mammalian Phenotype annotations of single-gene genotypes
Description: any structural anomaly of the unpaired artery that is formed by the union of the two vertebral arteries, runs forward within the skull just under the pons, divides into the two posterior cerebral arteries, and supplies the pons, cerebellum, posterior part of the cerebrum, and the inner ear
Identifier: MP:0013186
Parent terms: is a abnormal brain vasculature morphology
Child terms with annotated genes: dilated basilar artery (1); anastomosis between internal carotid artery and basilar artery (6); absent basilar artery segment (1)

Genes whose perturbation gives this phenotype (6):
- Adamts3 (ADAM metallopeptidase with thrombospondin type 1 motif 3): Adamts3<tm1b(KOMP)Wtsi>/Adamts3<tm1b(KOMP)Wtsi>
- Dhx35 (DEAH-box helicase 35): Dhx35<tm1b(EUCOMM)Wtsi>/Dhx35<tm1b(EUCOMM)Wtsi>
- Mybphl (myosin binding protein H-like): Mybphl<tm1b(KOMP)Wtsi>/Mybphl<tm1b(KOMP)Wtsi>
- Rpgrip1l (Rpgrip1-like): Rpgrip1l<tm1a(EUCOMM)Wtsi>/Rpgrip1l<tm1a(EUCOMM)Wtsi>
- Sh3pxd2a (SH3 and PX domains 2A): Sh3pxd2a<tm1b(EUCOMM)Wtsi>/Sh3pxd2a<tm1b(EUCOMM)Wtsi>
- Tcf7l2 (transcription factor 7 like 2, T cell specific, HMG box): Tcf7l2<tm1a(EUCOMM)Wtsi>/Tcf7l2<tm1a(EUCOMM)Wtsi>

Further genes annotated to more specific terms (7):
- B9d2 (B9 protein domain 2)
- Celf4 (CUGBP, Elav-like family member 4)
- Crim1 (cysteine rich transmembrane BMP regulator 1)
- Mrtfb (myocardin related transcription factor B)
- Pth1r (parathyroid hormone 1 receptor)
- Rala (Ras like proto-oncogene A)
- Setd5 (SET domain containing 5)
